# kinase regulator activity

Organism: Danio rerio
Source: Gene Ontology annotations
Aspect: molecular function
Evidence codes: IBA biological aspect of ancestor

Modulates the activity of a kinase, an enzyme which catalyzes of the transfer of a phosphate group, usually from ATP, to a substrate molecule.

Genes annotated directly (1):
- gskip (gsk3b interacting protein): enables, IBA

Further genes annotated to more specific terms (83):
camk1b prr5a ccna1 cdkn1ba alkal1 pik3r5 ccnt2a nbn mob2b ccnjl rictora alkal2b epob camk2n1b pkig dbf4b epoa cks2 hexim1 prkar2aa ccnl1b bcl10 sh3bp5a prkag2a csnk2b
inka1a tpx2 prkag3b prkar2b ccnp atg13 pik3r3a pkib si:dkeyp-92c9.2 strada atg14 prr5b inka2 deptor pik3r1 ccnk prex2 ccnf etaa1b pak1ip1 prkag2b prkar1b cdkn1cb gprc5ba prr5l
kidins220a si:dkeyp-97e7.9 kidins220b tab1 spry4 camk2n1a pkia ccnyl1 cdkn1a cdkn2 ccnq prkar1aa cdk5r1b grm1b rictorb parp6b stradb wdr91 ccnt1 apc wdr81 inka1b ccni2 alkal2a pik3r6b
pik3r3b ccnd1 nrg1 prkrip1 smcr8b ccnh ccnb1l ccne1

Identifier: GO:0019207
Parent terms: is a enzyme regulator activity
Child terms with annotated genes: kinase activator activity (28); kinase inhibitor activity (24); protein kinase regulator activity (73); phosphatidylinositol 3-kinase regulator activity (3); 1-phosphatidylinositol-3-kinase regulator activity (5)
